Organism: Schizosaccharomyces pombe
Source: PomBase single-locus phenotype annotations

Genes whose perturbation gives this phenotype (1):
- ade6 (phosphoribosylaminoimidazole carboxylase Ade6): ade6-M210 (amino_acid_mutation, Not assayed or wild type, Substance quantification) PMID:2743431

Phenotype: mononucleate cell with increased DNA content during stationary phase
A physical cellular phenotype in which a cell contains a single nucleus, and more DNA than normal, when the cell is in a culture in stationary phase.
Identifier: FYPO:0002732
Parent terms: is a DNA content increased; is a mononucleate
